GO term: glucokinase activity
Species: Candida parapsilosis CDC317
Database: Gene Ontology annotations
Description: Catalysis of the reaction: ATP + D-glucose = ADP + D-glucose-6-phosphate.
Identifier: GO:0004340
Parent terms: is a hexokinase activity
Aspect: molecular function
Evidence codes: IEA electronic annotation

Genes annotated directly (1):
- HXK2 (hexokinase 2): enables, IEA
